# deaminase activity

Organism: Mus musculus
Source: Gene Ontology annotations
Aspect: molecular function
Evidence codes: IBA biological aspect of ancestor; IEA electronic annotation; ISO sequence orthology

Catalysis of the removal of an amino group from a substrate, producing a substituted or nonsubstituted ammonia (NH4+/NH2R).

Genes annotated directly (3):
- Rida (reactive intermediate imine deaminase A homolog): enables, IBA
- Ada (adenosine deaminase): enables, IEA; ISO
- Cda (cytidine deaminase): enables, ISO PMID:7923172

Genes annotated directly: enables, IEA (4):
Ampd1, Ampd2, Ampd3, Mapda

Further genes annotated to more specific terms (19):
- Apobec1 (apolipoprotein B mRNA editing enzyme, catalytic polypeptide 1)
- Adat1 (adenosine deaminase, tRNA-specific 1)
- Cdadc1 (cytidine and dCMP deaminase domain containing 1)
- Lacc1 (laccase domain containing 1)
- Gnpda2 (glucosamine-6-phosphate deaminase 2)
- Gnpda1 (glucosamine-6-phosphate deaminase 1)
- Adarb2 (adenosine deaminase, RNA-specific, B2)
- Zbp1 (Z-DNA binding protein 1)
- Adad1 (adenosine deaminase domain containing 1)
- Apobec3 (apolipoprotein B mRNA editing enzyme, catalytic polypeptide 3)
- Apobec2 (apolipoprotein B mRNA editing enzyme, catalytic polypeptide 2)
- Adad2 (adenosine deaminase domain containing 2)
- Pycr3 (pyrroline-5-carboxylate reductase 3)
- Gda (guanine deaminase)
- Adat2 (adenosine deaminase, tRNA-specific 2)
- Adarb1 (adenosine deaminase, RNA-specific, B1)
- Dctd (dCMP deaminase)
- Adar (adenosine deaminase, RNA-specific)
- Aicda (activation-induced cytidine deaminase)

Identifier: GO:0019239
Parent terms: is a hydrolase activity, acting on carbon-nitrogen (but not peptide) bonds
Child terms with annotated genes: double-stranded RNA adenosine deaminase activity (6); adenosine deaminase activity (10); cytidine deaminase activity (7); dCMP deaminase activity (2); glucosamine-6-phosphate deaminase activity (2); dCTP deaminase activity (1); guanine deaminase activity (1); 2'-deoxyadenosine deaminase activity (1); adenosine-phosphate deaminase activity (3); N6-methyl-AMP deaminase activity (1); 2-iminobutanoate/2-iminopropanoate deaminase activity (1)
